Organism: Schizosaccharomyces pombe
Source: PomBase single-locus phenotype annotations

Genes whose perturbation gives this phenotype (2):
- crb2 (DNA repair protein): crb2-T187A (amino_acid_mutation, Not assayed or wild type, microscopy) PMID:24074952; crb2-T235A (amino_acid_mutation, Not assayed or wild type, microscopy) PMID:24074952; crb2-2AQ (amino_acid_mutation, Not assayed or wild type, microscopy) PMID:22792081; 1 more
- rad4 (BRCT domain protein Rad4): rad4-K151E (amino_acid_mutation, Not assayed or wild type, microscopy) PMID:24074952; rad4-K56E (amino_acid_mutation, Not assayed or wild type, microscopy) PMID:24074952

Phenotype: premature mitotic G1 phase entry during cellular response to ionizing radiation
A cellular process phenotype in which entry into the G1 phase of the mitotic cell cycle (exit from mitosis) begins earlier than normal during a cellular response to ionizing radiation.
Identifier: FYPO:0003130
Synonyms: advanced mitotic G1 phase entry during cellular response to ionizing radiation; premature exit from mitosis during cellular response to ionizing radiation; premature G1 phase entry during cellular response to ionizing radiation during mitotic cell cycle; premature mitotic G1 phase entry during cellular response to ionizing radiation during vegetative growth; premature mitotic G1 phase entry during cellular response to IR
Parent terms: is a premature mitotic G1 phase entry
